PMC4905492-oncotarget-07-11539-s003.xlsx-B Parental up-regulated-Unnamed 2
Homo sapiens, Enrichr library Rummagene signatures

Study: PMC4905492
Set type: gene sets mined from supplementary tables of open-access papers
Resource: https://rummagene.com/

Labelled up (442):
ACAA1, ACADM, ACAT1, ACAT2, ACIN1, ACLY, ACP1, ACSL3, ACTA2, ADAR, ADK, AGR2, AHCYL1, AHSA1, AIMP1, AK2, AKR1A1, ALDH2, ALDH4A1, ALDH7A1, ALDOA, ALYREF, AP2M1, APEX1, APRT,
ARCN1, ARF4, ARHGDIA, ARPC1B, ARPC4, ASS1, ATAD3A, ATAD3B, ATAD3C, ATP1A1, ATP5F1A, ATP5F1B, ATP5PO, ATP6V1H, BCAS1, BZW2, C1QBP, CACYBP, CALR, CAND1, CANX, CAP1, CAPN2, CAPNS1, CAPZA1,
CAPZB, CBR1, CBX3, CCDC6, CCT2, CCT3, CCT4, CCT5, CCT8, CDK1, CHCHD2, CHCHD2P9, CHD4, CKAP4, CKB, CKMT1A, CKMT1B, CLIC1, CLUH, CMPK1, CNDP2, CNOT12, CNP, CNPY2, COMT,
COPA, COPB2, COPE, CORO1A, CORO1B, COX6B1, CPNE3, CPS1, CPSF6, CPT1A, CRABP2, CRIP2, CRYZ, CS, CSE1L, CSRP1, CTNND1, CTSC, CTSD, CTTN, DAZAP1, DCXR, DDX1, DDX17, DDX21,
DDX47, DECR1, DHRS2, DHX9, DLAT, DLD, DLST, DSP, DSTN, ECH1, ECHS1, EEF1B2, EEF1D, EIF3C, EIF3CL, EIF4A2, EIF4A3, EIF4E, EIF4G1, EIF5B, EMD, EMG1, ENO1, EPCAM, EPPK1,
EPRS1, EPS8L2, ERBB2, ESYT1, ESYT2, EWSR1, EXOSC6, EZR, FAM120A, FAR1, FASN, FBL, FEN1, FH, FKBP4, FUBP1, FUS, G3BP1, G3BP2, G6PD, GANAB, GAPDH, GAPVD1, GART, GDI2,
GFPT1, GMPS, GNAI3, GNAS, GOLPH3, GRB7, GRHPR, GSTM3, GTF2I, H1-5, HADH, HADHA, HADHB, HARS1, HDGF, HK1, HK2, HMGB1, HNRNPA2B1, HNRNPC, HNRNPCL1, HNRNPCL2, HNRNPCL4, HNRNPD, HNRNPDL,
HNRNPF, HNRNPH1, HNRNPL, HNRNPM, HNRNPR, HNRNPUL2, HOOK1, HSD17B10, HSP90AA1, HSP90AA4P, HSPA1A, HSPA8, HSPA9, HSPB1, HSPD1, HSPH1, HYOU1, IARS1, IDH2, IDH3A, ILF2, ILF3, IMMT, IMPDH1, IMPDH2,
INF2, IPO4, IQGAP1, ITPA, KARS1, KHSRP, KPNA2, KRT18, KRT19, KRT4, KRT7, KRT8, LAD1, LDHA, LDHB, LIMA1, LRBA, LRPPRC, LRRC47, LRRFIP1, LUC7L2, MACROH2A1, MAGOH, MARCKS, MCCC1,
MCCC2, MDH2, MGST1, MRPL49, MTA2, MTA3, MTHFD1, MTREX, MYBBP1A, MYO1C, NAMPT, NANS, NAP1L1, NARS1, NAT10, NCBP1, NDRG3, NDUFS1, NDUFS3, NDUFV1, NHERF1, NIT2, NOP56, NQO1, NSF,
NSUN2, NUCLEOLIN, NUMA1, NUP88, OAT, OLA1, OPA1, OXSR1, P4HA1, PAICS, PARK7, PARP1, PC, PCNP, PDAP1, PDCD6IP, PDHB, PDIA3, PDIA6, PDXDC1, PDXDC2P, PFKM, PFN1, PGRMC1, PHB1,
PHB2, PHF5A, PKM, PKP3, PLIN3, PNKP, POLR1G, POR, PPA1, PPIA, PPL, PPM1G, PPP1CB, PPT1, PRDX1, PRDX2, PRDX3, PRDX5, PRDX6, PREX1, PRKAR2A, PRKCSH, PRKDC, PRPF40A, PSMD12,
PSME1, PSME2, PSPC1, PTBP1, PTGES3, PTPRF, PYGB, PYM1, RAB11B, RAB1B, RAB1C, RAB5C, RAB6A, RAB6C, RAB6D, RAC2, RAD23B, RALY, RANBP2, RANGAP1, RARS1, RBM14, RBM14-RBM4, RBM28, RBMX,
RCC1, RCC2, RHOT2, RNF114, RNH1, RNPEP, RPL13, RPL13A, RPL14, RPL15, RPL22, RPL7, RPL9, RPLP1, RPN2, RPRD1B, RPS18, RPS24, RPS25, RPS27, RPS27A, RRBP1, RSL1D1, RUVBL1, RUVBL2,
S100A11, S100A14, S100A16, SACK1H, SAFB, SAR1B, SBDS, SCAMP3, SCFD1, SCIN, SCRN1, SDHA, SEC22B, SEC24C, SELENBP1, SEPTIN9, SET, SETSIP, SF3B1, SFPQ, SFXN1, SLC25A10, SLC25A13, SLC7A5, SMARCA4,
SMARCA5, SMARCC2, SND1, SNRNP200, SNRNP70, SORD, SPR, SPTAN1, SPTBN2, SRP14, SRP68, SRPRA, SRRT, SRSF1, SRSF3, SRSF6, SSB, SSRP1, STARD10, STAT3, STIP1, STOML2, SUPT16H, SYMPK, TACC2,
TALDO1, TBL3, TCOF1, TFRC, THEM6, TIMM50, TJP2, TK1, TKT, TMPO, TNPO1, TOMM70, TOP1, TOP2A, TPD52, TPP2, TPR, TRAP1, TRIM25, TRIM28, TRMT1L, TRPS1, TTLL12, TUBB, TUBB4B,
TUFM, TXN, TXNDC12, TXNDC5, UBA1, UNC13D, USO1, USP7, VAPB, VARS1, VPS35, WARS1, XRCC5, XRCC6, YWHAB, ZFR, ZYX
